snRNA 2'-O-ribose methylation guide activity
Candida albicans SC5314, Gene Ontology annotations

Activity that provides specificity to a methylase by using base complementarity to guide site-specific 2'-O-ribose methylations to a small nuclear RNA molecule.

Identifier: GO:0030563
Parent terms: is a RNA 2'-O-ribose methylation guide activity; is a snRNA modification guide activity
Aspect: molecular function
Evidence codes: ISS sequence or structural similarity

Genes annotated directly (1):
- SNR52 (ncRNA): enables, ISS PMID:16600899
